Gene list: nerve sheath cancer cell
Species: Homo sapiens
Database: Harmonizome dataset TISSUES Text-mining Tissue Protein Expression Evidence Scores
Description: A nerve sheath tumor is a type of tumor of the nervous system which is made up primarily of the myelin surrounding nerves. (BRENDA Tissue and Enzyme Source Ontology, BTO_0005314)
Set type: tissue
Association: protein-tissue associations from automated text-mining of biomedical literature
Measurement: association by text-mining

Genes (96):
- NF1 (neurofibromin 1)
- COPRS (coordinator of PRMT5 and differentiation stimulator)
- ATAD5 (ATPase family AAA domain containing 5)
- EVI2A (ecotropic viral integration site 2A)
- RNF135 (ring finger protein 135)
- ADAP2 (ArfGAP with dual PH domains 2)
- PDGFRL (platelet derived growth factor receptor like)
- ILF3 (interleukin enhancer binding factor 3)
- MTOR (mechanistic target of rapamycin kinase)
- KPNB1 (karyopherin subunit beta 1)
- EYA4 (EYA transcriptional coactivator and phosphatase 4)
- SUZ12 (SUZ12 polycomb repressive complex 2 subunit)
- RASA1 (RAS p21 protein activator 1)
- MIR210 (microRNA 210)
- EGFR (epidermal growth factor receptor)
- RALA (RAS like proto-oncogene A)
- AFG2A (AAA ATPase AFG2A)
- RREB1 (ras responsive element binding protein 1)
- CHST11 (carbohydrate sulfotransferase 11)
- RSPO2 (R-spondin 2)
- AURKA (aurora kinase A)
- EYA2 (EYA transcriptional coactivator and phosphatase 2)
- NRG1 (neuregulin 1)
- TPD52 (tumor protein D52)
- EFNA3 (ephrin A3)
- PDGFRA (platelet derived growth factor receptor alpha)
- TWIST1 (twist family bHLH transcription factor 1)
- MIER1 (MIER1 transcriptional regulator)
- TPX2 (TPX2 microtubule nucleation factor)
- ADNP (activity dependent neuroprotector homeobox)
- MIR10B (microRNA 10b)
- IRGM (immunity related GTPase M)
- HMMR (hyaluronan mediated motility receptor)
- MDK (midkine)
- AKT1 (AKT serine/threonine kinase 1)
- KIT (KIT proto-oncogene, receptor tyrosine kinase)
- LITAF (lipopolysaccharide induced TNF factor)
- TP53 (tumor protein p53)
- DHH (desert hedgehog signaling molecule)
- MIR21 (microRNA 21)
- SOX9 (SRY-box transcription factor 9)
- PDGFB (platelet derived growth factor subunit B)
- LIMK1 (LIM domain kinase 1)
- EYA1 (EYA transcriptional coactivator and phosphatase 1)
- CCND1 (cyclin D1)
- DACH1 (dachshund family transcription factor 1)
- ROCK2 (Rho associated coiled-coil containing protein kinase 2)
- MIR223 (microRNA 223)
- OMG (oligodendrocyte myelin glycoprotein)
- ASXL1 (ASXL transcriptional regulator 1)
- PTGER4 (prostaglandin E receptor 4)
- PDCD4 (programmed cell death 4)
- MNT (MAX network transcriptional repressor)
- ERBB4 (erb-b2 receptor tyrosine kinase 4)
- MAP4 (microtubule associated protein 4)
- NRAS (NRAS proto-oncogene, GTPase)
- HGFAC (HGF activator)
- ITGB8 (integrin subunit beta 8)
- CALM3 (calmodulin 3)
- CALM2 (calmodulin 2)
- EREG (epiregulin)
- CALM1 (calmodulin 1)
- ERBB3 (erb-b2 receptor tyrosine kinase 3)
- PTEN (phosphatase and tensin homolog)
- MIR146A (microRNA 146a)
- BNIP3 (BCL2 interacting protein 3)
- IGFBP6 (insulin like growth factor binding protein 6)
- SOCS1 (suppressor of cytokine signaling 1)
- TPT1 (tumor protein, translationally-controlled 1)
- KRAS (KRas proto-oncogene, GTPase)
- EPGN (epithelial mitogen)
- CDKN2A (cyclin dependent kinase inhibitor 2A)
- NECTIN1 (nectin cell adhesion molecule 1)
- SIX1 (SIX homeobox 1)
- VEGFA (vascular endothelial growth factor A)
- COL7A1 (collagen type VII alpha 1 chain)
- ZHX2 (zinc fingers and homeoboxes 2)
- LAMP2 (lysosome associated membrane protein 2)
- BTC (betacellulin)
- NGFR (nerve growth factor receptor)
- GPER1 (G protein-coupled estrogen receptor 1)
- MAP2 (microtubule associated protein 2)
- EWSR1 (EWS RNA binding protein 1)
- PROM1 (prominin 1)
- KDR (kinase insert domain receptor)
- BMP4 (bone morphogenetic protein 4)
- HRAS (HRas proto-oncogene, GTPase)
- SOX10 (SRY-box transcription factor 10)
- CD44 (CD44 molecule (IN blood group))
- TAGLN (transgelin)
- SGK1 (serum/glucocorticoid regulated kinase 1)
- EZH2 (enhancer of zeste 2 polycomb repressive complex 2 subunit)
- DDX53 (DEAD-box helicase 53)
- BIRC5 (baculoviral IAP repeat containing 5)
- RAC1 (Rac family small GTPase 1)
- ASCL1 (achaete-scute family bHLH transcription factor 1)
